Organism: Mus musculus
Source: TransmiR v3, ChIP-seq

Level 1: binding at a predicted promoter (123):
- mmu-mir-101c
- mmu-mir-103-1
- mmu-mir-106a
- mmu-mir-106b
- mmu-mir-107
- mmu-mir-12178
- mmu-mir-12180
- mmu-mir-12185
- mmu-mir-12186
- mmu-mir-12188
- mmu-mir-12191
- mmu-mir-12192
- mmu-mir-12193
- mmu-mir-12197
- mmu-mir-12201
- mmu-mir-12202
- mmu-mir-12206
- mmu-mir-124-2
- mmu-mir-130a
- mmu-mir-138-2
- mmu-mir-15a
- mmu-mir-16-1
- mmu-mir-17
- mmu-mir-1897
- mmu-mir-1898
- mmu-mir-18a
- mmu-mir-18b
- mmu-mir-1901
- mmu-mir-1902
- mmu-mir-1932
- mmu-mir-1934
- mmu-mir-1942
- mmu-mir-1945
- mmu-mir-1946b
- mmu-mir-1956
- mmu-mir-1970b
- mmu-mir-1970c
- mmu-mir-199a-2
- mmu-mir-19a
- mmu-mir-19b-1
- mmu-mir-19b-2
- mmu-mir-20a
- mmu-mir-20b
- mmu-mir-211
- mmu-mir-214
- mmu-mir-25
- mmu-mir-26a-1
- mmu-mir-290b
- mmu-mir-292b
- mmu-mir-3057
- mmu-mir-3079
- mmu-mir-3083b
- mmu-mir-3086
- mmu-mir-3095
- mmu-mir-3098
- mmu-mir-3106
- mmu-mir-3108
- mmu-mir-3473c
- mmu-mir-350
- mmu-mir-363
- mmu-mir-3967
- mmu-mir-3971
- mmu-mir-484
- mmu-mir-497b
- mmu-mir-5104b
- mmu-mir-5119
- mmu-mir-5135
- mmu-mir-5620
- mmu-mir-5627
- mmu-mir-5710
- mmu-mir-6236
- mmu-mir-6356
- mmu-mir-6369
- mmu-mir-6372
- mmu-mir-6377
- mmu-mir-6380
- mmu-mir-6392
- mmu-mir-6420
- mmu-mir-6537
- mmu-mir-6769b
- mmu-mir-682
- mmu-mir-684-1
- mmu-mir-688
- mmu-mir-692-2
- mmu-mir-6927
- mmu-mir-695
- mmu-mir-6957
- mmu-mir-6977
- mmu-mir-7004
- mmu-mir-7005
- mmu-mir-701
- mmu-mir-7012
- mmu-mir-7019
- mmu-mir-702
- mmu-mir-7039
- mmu-mir-7040
- mmu-mir-7044
- mmu-mir-7047
- mmu-mir-7054
- mmu-mir-7060
- mmu-mir-7061
- mmu-mir-7085
- mmu-mir-7087
- mmu-mir-7088
- mmu-mir-7212
- mmu-mir-7227
- mmu-mir-7240
- mmu-mir-7656
- mmu-mir-7658
- mmu-mir-7662
- mmu-mir-7671
- mmu-mir-7673
- mmu-mir-7687
- mmu-mir-8108
- mmu-mir-8110
- mmu-mir-8111
- mmu-mir-8120
- mmu-mir-9-3
- mmu-mir-92a-1
- mmu-mir-92a-2
- mmu-mir-93
- mmu-mir-9768
- mmu-mir-9b-2

Level 2: binding at a promoter supported by high-throughput data (329):
mmu-let-7a-1, mmu-let-7d, mmu-let-7f-1, mmu-let-7f-2, mmu-let-7g, mmu-mir-101b, mmu-mir-103-2, mmu-mir-1190, mmu-mir-1191a, mmu-mir-1192, mmu-mir-1249, mmu-mir-128-1, mmu-mir-1291, mmu-mir-1306, mmu-mir-139, mmu-mir-140, mmu-mir-147, mmu-mir-148a, mmu-mir-148b, mmu-mir-15b, mmu-mir-16-2, mmu-mir-1839, mmu-mir-1843b, mmu-mir-185, mmu-mir-186,
mmu-mir-188, mmu-mir-1892, mmu-mir-1893, mmu-mir-1894, mmu-mir-1929, mmu-mir-1930, mmu-mir-1931, mmu-mir-1933, mmu-mir-1938, mmu-mir-1949, mmu-mir-1950, mmu-mir-1957a, mmu-mir-1958, mmu-mir-1960, mmu-mir-1962, mmu-mir-1981, mmu-mir-1982, mmu-mir-1b, mmu-mir-207, mmu-mir-210, mmu-mir-219b, mmu-mir-21a, mmu-mir-22, mmu-mir-223, mmu-mir-23b,
mmu-mir-24-1, mmu-mir-26a-2, mmu-mir-26b, mmu-mir-27b, mmu-mir-2861, mmu-mir-28a, mmu-mir-290a, mmu-mir-291a, mmu-mir-291b, mmu-mir-292a, mmu-mir-293, mmu-mir-294, mmu-mir-295, mmu-mir-29b-2, mmu-mir-29c, mmu-mir-301a, mmu-mir-302a, mmu-mir-302b, mmu-mir-302c, mmu-mir-302d, mmu-mir-3060, mmu-mir-3061, mmu-mir-3062, mmu-mir-3064, mmu-mir-3066,
mmu-mir-3068, mmu-mir-3069, mmu-mir-3076, mmu-mir-3077, mmu-mir-3082, mmu-mir-3084-1, mmu-mir-3084-2, mmu-mir-3091, mmu-mir-3094, mmu-mir-3097, mmu-mir-30c-1, mmu-mir-30d, mmu-mir-30e, mmu-mir-31, mmu-mir-3101, mmu-mir-3103, mmu-mir-3104, mmu-mir-3109, mmu-mir-3112, mmu-mir-3113, mmu-mir-32, mmu-mir-320, mmu-mir-324, mmu-mir-33, mmu-mir-330,
mmu-mir-331, mmu-mir-339, mmu-mir-340, mmu-mir-343, mmu-mir-345, mmu-mir-3473a, mmu-mir-3473d, mmu-mir-3473e, mmu-mir-3473f, mmu-mir-3473g, mmu-mir-3474, mmu-mir-3535, mmu-mir-3569, mmu-mir-3572, mmu-mir-3618, mmu-mir-362, mmu-mir-367, mmu-mir-374b, mmu-mir-3960, mmu-mir-421, mmu-mir-423, mmu-mir-491, mmu-mir-500, mmu-mir-501, mmu-mir-5098,
mmu-mir-5100, mmu-mir-5106, mmu-mir-5113, mmu-mir-5114, mmu-mir-5116, mmu-mir-5121, mmu-mir-5122, mmu-mir-5123, mmu-mir-5125, mmu-mir-5130, mmu-mir-5131, mmu-mir-5133, mmu-mir-5134, mmu-mir-532, mmu-mir-546, mmu-mir-5616, mmu-mir-5617, mmu-mir-5618, mmu-mir-5619, mmu-mir-5621, mmu-mir-5622, mmu-mir-5624, mmu-mir-6345, mmu-mir-6371, mmu-mir-6387,
mmu-mir-6391, mmu-mir-6400, mmu-mir-6403, mmu-mir-6407, mmu-mir-6418, mmu-mir-6516, mmu-mir-652, mmu-mir-6541, mmu-mir-664, mmu-mir-671, mmu-mir-677, mmu-mir-687, mmu-mir-6897, mmu-mir-6898, mmu-mir-6899, mmu-mir-6900, mmu-mir-6902, mmu-mir-6903, mmu-mir-6904, mmu-mir-6905, mmu-mir-6907, mmu-mir-6908, mmu-mir-6910, mmu-mir-6911, mmu-mir-6912,
mmu-mir-6913, mmu-mir-6916, mmu-mir-692-1, mmu-mir-6920, mmu-mir-6921, mmu-mir-6922, mmu-mir-6925, mmu-mir-6928, mmu-mir-6929, mmu-mir-693, mmu-mir-6930, mmu-mir-6931, mmu-mir-6934, mmu-mir-6935, mmu-mir-6937, mmu-mir-6938, mmu-mir-6942, mmu-mir-6943, mmu-mir-6945, mmu-mir-6946, mmu-mir-6947, mmu-mir-6948, mmu-mir-6951, mmu-mir-6952, mmu-mir-6954,
mmu-mir-6956, mmu-mir-6958, mmu-mir-6959, mmu-mir-6960, mmu-mir-6961, mmu-mir-6962, mmu-mir-6964, mmu-mir-6965, mmu-mir-6966, mmu-mir-6967-1, mmu-mir-6967-2, mmu-mir-6968, mmu-mir-697, mmu-mir-6970, mmu-mir-6971, mmu-mir-6974, mmu-mir-6975, mmu-mir-6979, mmu-mir-6984, mmu-mir-6985, mmu-mir-6986, mmu-mir-6987, mmu-mir-6988, mmu-mir-6989, mmu-mir-6990,
mmu-mir-6994, mmu-mir-6996, mmu-mir-6997, mmu-mir-6998, mmu-mir-6999, mmu-mir-700, mmu-mir-7001, mmu-mir-7002, mmu-mir-7003, mmu-mir-7009, mmu-mir-7013, mmu-mir-7015, mmu-mir-7016, mmu-mir-7017, mmu-mir-7021, mmu-mir-7023, mmu-mir-7024, mmu-mir-7026, mmu-mir-7027, mmu-mir-7029, mmu-mir-7030, mmu-mir-7031, mmu-mir-7035, mmu-mir-7036a, mmu-mir-7036b,
mmu-mir-7037, mmu-mir-7038, mmu-mir-704, mmu-mir-7041, mmu-mir-7042, mmu-mir-7043, mmu-mir-7048, mmu-mir-7049, mmu-mir-705, mmu-mir-7051, mmu-mir-7052, mmu-mir-7053, mmu-mir-7058, mmu-mir-706, mmu-mir-7063, mmu-mir-7064, mmu-mir-7065, mmu-mir-7067, mmu-mir-7068, mmu-mir-7069, mmu-mir-707, mmu-mir-7073, mmu-mir-7074, mmu-mir-7077, mmu-mir-7078,
mmu-mir-7079, mmu-mir-7081, mmu-mir-7082, mmu-mir-7083, mmu-mir-7084, mmu-mir-7089, mmu-mir-709, mmu-mir-7090, mmu-mir-7092, mmu-mir-7115, mmu-mir-7116, mmu-mir-7119, mmu-mir-719, mmu-mir-7219, mmu-mir-7225, mmu-mir-7237, mmu-mir-7238, mmu-mir-744, mmu-mir-7578, mmu-mir-761, mmu-mir-7647, mmu-mir-7648, mmu-mir-7650, mmu-mir-7651, mmu-mir-7652,
mmu-mir-7653, mmu-mir-7655, mmu-mir-7663, mmu-mir-7665, mmu-mir-7667, mmu-mir-7669, mmu-mir-7670, mmu-mir-7672, mmu-mir-7674, mmu-mir-7675, mmu-mir-7677, mmu-mir-7682, mmu-mir-7a-1, mmu-mir-8092, mmu-mir-8093, mmu-mir-8094, mmu-mir-8097, mmu-mir-8098, mmu-mir-8100, mmu-mir-8101, mmu-mir-8102, mmu-mir-8104, mmu-mir-8106, mmu-mir-8107, mmu-mir-8112,
mmu-mir-8114, mmu-mir-8118, mmu-mir-877, mmu-mir-98

Transcription factor: Men1 (multiple endocrine neoplasia 1)
